Set: Congenital Bilateral Cataracts
Species: Homo sapiens
Database: Enrichr library DisGeNET
Set type: genes associated with a disease
Resource: https://www.disgenet.org

Genes (74):
- AGK (acylglycerol kinase)
- ALDH18A1 (aldehyde dehydrogenase 18 family member A1)
- BCOR (BCL6 corepressor)
- BFSP2 (beaded filament structural protein 2)
- CAV1 (caveolin 1)
- COL11A1 (collagen type XI alpha 1 chain)
- COL18A1 (collagen type XVIII alpha 1 chain)
- COL4A5 (collagen type IV alpha 5 chain)
- CRYAA (crystallin alpha A)
- CRYBA1 (crystallin beta A1)
- CRYBA2 (crystallin beta A2)
- CRYBB1 (crystallin beta B1)
- CRYBB2 (crystallin beta B2)
- CRYBB3 (crystallin beta B3)
- CRYGB (crystallin gamma B)
- CRYGD (crystallin gamma D)
- CTDP1 (CTD phosphatase 1)
- EPG5 (ectopic P-granules 5 autophagy tethering factor)
- EPHA2 (EPH receptor A2)
- ETFA (electron transfer flavoprotein subunit alpha)
- ETFB (electron transfer flavoprotein subunit beta)
- ETFDH (electron transfer flavoprotein dehydrogenase)
- FAM111A (FAM111 trypsin like peptidase A)
- GALK1 (galactokinase 1)
- GCNT2 (glucosaminyl (N-acetyl) transferase 2 (I blood group))
- GFER (growth factor, augmenter of liver regeneration)
- GJA8 (gap junction protein alpha 8)
- HYCC1 (hyccin PI4KA lipid kinase complex subunit 1)
- IARS2 (isoleucyl-tRNA synthetase 2, mitochondrial)
- KIF1B (kinesin family member 1B)
- LEMD2 (LEM domain nuclear envelope protein 2)
- LONP1 (lon peptidase 1, mitochondrial)
- LSS (lanosterol synthase)
- MAF (MAF bZIP transcription factor)
- MAP2K2 (mitogen-activated protein kinase kinase 2)
- MIR184 (microRNA 184)
- MSMO1 (methylsterol monooxygenase 1)
- MT-CO1 (mitochondrially encoded cytochrome c oxidase I)
- MT-CO2 (mitochondrially encoded cytochrome c oxidase II)
- MT-CO3 (mitochondrially encoded cytochrome c oxidase III)
- MT-CYB (mitochondrially encoded cytochrome b)
- MT-ND1 (mitochondrially encoded NADH dehydrogenase 1)
- MT-ND5 (mitochondrially encoded NADH dehydrogenase 5)
- MT-ND6 (mitochondrially encoded NADH dehydrogenase 6)
- MT-TC (mitochondrially encoded tRNA cysteine)
- MT-TF (mitochondrially encoded tRNA phenylalanine)
- MT-TK (mitochondrially encoded tRNA lysine)
- MT-TL1 (mitochondrially encoded tRNA leucine 1 (UUA/G))
- MT-TQ (mitochondrially encoded tRNA glutamine)
- MT-TS1 (mitochondrially encoded tRNA serine 1 (UCN))
- MT-TS2 (mitochondrially encoded tRNA serine 2 (AGU/C))
- MT-TV (mitochondrially encoded tRNA valine)
- MT-TW (mitochondrially encoded tRNA tryptophan)
- MYH9 (myosin heavy chain 9)
- NHS (NHS actin remodeling regulator)
- OCRL (OCRL inositol polyphosphate-5-phosphatase)
- PEX11B (peroxisomal biogenesis factor 11 beta)
- PEX5 (peroxisomal biogenesis factor 5)
- PEX7 (peroxisomal biogenesis factor 7)
- PHGDH (phosphoglycerate dehydrogenase)
- PIGY (phosphatidylinositol glycan anchor biosynthesis class Y)
- RAB18 (RAB18, member RAS oncogene family)
- RAB3GAP1 (RAB3 GTPase activating protein catalytic subunit 1)
- RAB3GAP2 (RAB3 GTPase activating non-catalytic protein subunit 2)
- RET (ret proto-oncogene)
- SDHB (succinate dehydrogenase complex iron sulfur subunit B)
- SDHD (succinate dehydrogenase complex subunit D)
- SIL1 (SIL1 nucleotide exchange factor)
- SIPA1L3 (signal induced proliferation associated 1 like 3)
- SLC33A1 (solute carrier family 33 member 1)
- SORD (sorbitol dehydrogenase)
- TBC1D20 (TBC1 domain family member 20)
- VHL (von Hippel-Lindau tumor suppressor)
- WFS1 (wolframin ER transmembrane glycoprotein)
